Organism: Homo sapiens
Source: Gene Ontology annotations
Aspect: cellular component
Evidence codes: IDA direct assay; IEA electronic annotation

Genes annotated directly (2):
- CTNNB1 (catenin beta 1): part of, IEA
- SCRIB (scribble planar cell polarity protein): part of, IDA PMID:16611247

GO term: Scrib-APC-beta-catenin complex
A protein complex that contains the Scribble protein (a cell polarity determinant), the tumor suppressor protein adenomatous polyposis coli (APC), and beta-catenin; may be involved in the control of cell proliferation.
Identifier: GO:0034750
Parent terms: is a protein-containing complex; part of cytoplasm
